Set: gonad arm morphology variant WBPhenotype:0000188
Species: Caenorhabditis elegans
Database: WormEnrichr library Phenotypes WormBase 2018
Set type: genes associated with a phenotype

Genes (47):
bir-1 cdk-1 ced-10 ced-12 ced-5 ceh-18 ceh-22 cyb-3 cyd-1 epi-1 fos-1 fzr-1 gld-2 gon-1 hlh-2 hmg-1.2 hnd-1 ify-1 knl-2 lam-2 let-504 let-60 let-92 mig-5 mig-6
mtm-1 nath-10 nhr-25 nstp-4 pbrm-1 pha-4 piga-1 pop-1 rack-1 rps-29 sun-1 sys-1 tba-2 tbb-2 top-3A tra-2 unc-5 unc-6 vab-10 Y48G8AL.15 Y65B4BL.6 zen-4
